levocabastine
Homo sapiens, DSigDB

Evidence: text mining of abstracts

Genes named with it (1):
- REG3A (regenerating family member 3 alpha): PMID 21896291, 21896291, 22504145, 22504145, 22216825, 21895659
